positive regulation of spontaneous neurotransmitter secretion
Rattus norvegicus, Gene Ontology annotations

Any process that activates or increases the frequency, rate or extent of spontaneous neurotransmitter secretion.

Identifier: GO:1904050
Synonyms: positive regulation of stimulus-independent neurotransmitter secretion; up regulation of spontaneous neurotransmitter secretion; up regulation of stimulus-independent neurotransmitter secretion; up-regulation of spontaneous neurotransmitter secretion; up-regulation of stimulus-independent neurotransmitter secretion; upregulation of spontaneous neurotransmitter secretion
Parent terms: is a positive regulation of neurotransmitter secretion; is a regulation of spontaneous neurotransmitter secretion
Regulates: positively regulates spontaneous neurotransmitter secretion
Aspect: biological process
Evidence codes: ISO sequence orthology

Genes annotated directly (1):
- Stx1b (syntaxin 1B): involved in, ISO
